MYL1 (Homo sapiens): relations recorded in MSigDB transcription factor motif sets

MYL1 has its expression controlled by ATP12A; CDC5L; CEBPA; DDIT3; ELF1; ESRRA; FOXA1; FOXC1; FOXF2; FOXI1; FOXJ1; FOXQ1; HAND1; IL10; LEF1; LHX3; MAZ; MEF2A; MEIS1; NKX2-1; PITX2; POU1F1; SRF; STAT5B; TGIF1.
MYL1 has its expression controlled by VSX1; YY1.